# Floating-Harbor syndrome ORPHA:2044

Organism: Homo sapiens
Source: Enrichr library Orphanet Augmented 2021
Set type: genes associated with a disease
Resource: http://www.orphadata.org/

Genes (101):
CPSF7, YLPM1, RAI1, WNK1, ZNF142, CHERP, NCOR2, DIDO1, ZC3H18, RPTOR, HTT, GGA3, MGRN1, EP400, PHF8, PRR12, DOT1L, PI4KA, SCAF4, BAZ2A, PRRC2A, EP300, CIC, SEC16A, MCM3AP,
SYMPK, SF1, PHF12, BRPF3, POGZ, MDC1, HUWE1, PCNX3, TAF4, SRCAP, ACIN1, GBF1, KMT2B, UBR4, CABIN1, BRD2, ZNF592, ZNF609, SAP130, MED12, BICRA, SETD5, BCORL1, CREBBP, PDPK2P,
PKD1P6, LARP1, ANKRD52, BRD4, KMT2D, ZNF384, TRRAP, POM121C, ANKRD11, SNRNP200, SETD1B, PRRC2B, GATAD2B, MAML1, NUP214, HCFC1, POM121, CRAMP1, SETD1A, RAVER1, SMARCC2, CICP14, SRRM2, GPATCH8, PTPN23,
ZC3H4, NUMA1, POLR2A, UBAP2L, ARID1A, FAM193A, SON, ATN1, SAMD4B, SLX4, NCOA6, SPEN, CNOT3, MNT, TET3, SMG7, TNRC18, LENG8, PKD1P1, FBRS, PRPF8, CIZ1, HNRNPUL1, SUPT6H, ATXN2L,
RPRD2
